Gene set: Macrophage M1 Lineage
Species: Homo sapiens
Database: Enrichr library Elsevier Pathway Collection
Set type: genes taking part in a curated pathway
Resource: http://www.transgene.ru/disease-pathways/

Genes (51):
- CCL5 (C-C motif chemokine ligand 5)
- CD4 (CD4 molecule)
- CD86 (CD86 molecule)
- CHUK (component of inhibitor of nuclear factor kappa B kinase complex)
- CSF2 (colony stimulating factor 2)
- CSF2RA (colony stimulating factor 2 receptor subunit alpha)
- CXCL10 (C-X-C motif chemokine ligand 10)
- CXCL9 (C-X-C motif chemokine ligand 9)
- HMGB1 (high mobility group box 1)
- IFNG (interferon gamma)
- IFNGR1 (interferon gamma receptor 1)
- IFNGR2 (interferon gamma receptor 2)
- IKBKB (inhibitor of nuclear factor kappa B kinase subunit beta)
- IKBKG (inhibitor of nuclear factor kappa B kinase regulatory subunit gamma)
- IL12A (interleukin 12A)
- IL12B (interleukin 12B)
- IL15 (interleukin 15)
- IL1B (interleukin 1 beta)
- IL23A (interleukin 23 subunit alpha)
- IL6 (interleukin 6)
- IRAK1 (interleukin 1 receptor associated kinase 1)
- IRAK4 (interleukin 1 receptor associated kinase 4)
- IRF3 (interferon regulatory factor 3)
- IRF5 (interferon regulatory factor 5)
- JAK1 (Janus kinase 1)
- JAK2 (Janus kinase 2)
- MAP2K1 (mitogen-activated protein kinase kinase 1)
- MAP2K2 (mitogen-activated protein kinase kinase 2)
- MAP2K6 (mitogen-activated protein kinase kinase 6)
- MAP3K1 (mitogen-activated protein kinase kinase kinase 1)
- MAP3K14 (mitogen-activated protein kinase kinase kinase 14)
- MAP3K5 (mitogen-activated protein kinase kinase kinase 5)
- MAP3K7 (mitogen-activated protein kinase kinase kinase 7)
- MAPK1 (mitogen-activated protein kinase 1)
- MAPK14 (mitogen-activated protein kinase 14)
- MAPK3 (mitogen-activated protein kinase 3)
- MYD88 (MYD88 innate immune signal transduction adaptor)
- NFKBIA (NFKB inhibitor alpha)
- NOS2 (nitric oxide synthase 2)
- STAT1 (signal transducer and activator of transcription 1)
- STAT3 (signal transducer and activator of transcription 3)
- STAT5A (signal transducer and activator of transcription 5A)
- TBK1 (TANK binding kinase 1)
- TICAM1 (TIR domain containing adaptor molecule 1)
- TICAM2 (TIR domain containing adaptor molecule 2)
- TNF (tumor necrosis factor)
- TNFRSF1A (TNF receptor superfamily member 1A)
- TNFRSF1B (TNF receptor superfamily member 1B)
- TRADD (TNFRSF1A associated via death domain)
- TRAF2 (TNF receptor associated factor 2)
- TRAF6 (TNF receptor associated factor 6)
